PYR complex (mouse)
Mus musculus, Enrichr library CORUM

Set type: subunits of a protein complex or assembly
Resource: http://mips.helmholtz-muenchen.de/genre/proj/corum/

Genes (14):
Smarcd1 Gm8399 LOC100044461 Actl6b Ikzf1 Gm7004 Actb Chd4 Rbbp7 Smarcc2 Gm8494 Smarcb1 Actl6a Hdac2
